GO term: proteasome regulatory particle, lid subcomplex
Species: Saccharomyces cerevisiae S288C
Database: Gene Ontology annotations
Description: The subcomplex of the proteasome regulatory particle that forms the peripheral lid, which is added on top of the base subcomplex.
Identifier: GO:0008541
Parent terms: is a protein-containing complex; part of proteasome regulatory particle
Aspect: cellular component
Evidence codes: IBA biological aspect of ancestor; IDA direct assay; IEA electronic annotation

Genes annotated directly (10):
- RPN3 (proteasome regulatory particle lid subunit RPN3): part of, IDA PMID:9741626; IBA; IEA
- SEM1 (proteasome regulatory particle lid subunit SEM1): part of, IDA PMID:15117943; IDA PMID:15572408; IEA
- RPN7 (proteasome regulatory particle lid subunit RPN7): part of, IDA PMID:9741626; IBA; IEA
- RPN5 (proteasome regulatory particle lid subunit RPN5): part of, IDA PMID:11742986; IDA PMID:9741626; IBA; IEA
- RPN9 (proteasome regulatory particle lid subunit RPN9): part of, IDA PMID:11742986; IDA PMID:9741626; IBA; IEA
- RPN6 (proteasome regulatory particle lid subunit RPN6): part of, IDA PMID:15611133; IDA PMID:9741626; IBA; IEA
- RPN12 (proteasome regulatory particle lid subunit RPN12): part of, IDA PMID:9741626; IBA; IEA
- RPN13 (proteasome regulatory particle lid subunit RPN13): part of, IDA PMID:11029046
- RPN11 (proteasome regulatory particle lid subunit RPN11): part of, IDA PMID:11742986; IDA PMID:9741626; IBA
- RPN8 (proteasome regulatory particle lid subunit RPN8): part of, IDA PMID:11742986; IDA PMID:9741626; IBA; IEA
